Organism: Homo sapiens
Source: DSigDB
Evidence: text mining of abstracts

Genes named with it (3):
- PALLD (palladin, cytoskeletal associated protein): PMID 23376178, 21281964, 23202341, 21763810, 23225716, 24609615
- AATF (apoptosis antagonizing transcription factor): PMID 24066733, 21679767, 23152387, 22058655, 22058655, 23277710
- ACHE (acetylcholinesterase (Yt blood group)): PMID 21752626, 20002213, 20002213, 21508071, 22903060, 22198354

Compound: MONOCROTOPHOS
